DNA recombinase complex
Rattus norvegicus, Gene Ontology annotations

A protein-DNA complex consisting of a higher-order oligomer of strand exchange proteins (recombinases) on single-stranded DNA.

Identifier: GO:0097519
Parent terms: is a protein-DNA complex
Aspect: cellular component
Evidence codes: IBA biological aspect of ancestor

Genes annotated directly (2):
- Rag1 (recombination activating 1): part of, IBA
- Rag2 (recombination activating 2): part of, IBA
